Organism: Homo sapiens
Source: DSigDB
Evidence: approved drug, PubChem bioassay activity

Targets (2):
- AR (androgen receptor): Potency 0.0668 uM; Ratio Potency (uM) 0.106822 uM; Potency 0.3011 uM
- NR3C1 (nuclear receptor subfamily 3 group C member 1): Ratio Potency (uM) 0.0881713 uM

Compound: Asmacortone
